PMC8917736-13018 2022 3059 MOESM2 ESM.xlsx-up-regulated mRNAs-Unnamed 23
Homo sapiens, Enrichr library Rummagene signatures

Study: PMC8917736
Set type: gene sets mined from supplementary tables of open-access papers
Resource: https://rummagene.com/

Labelled up (703):
ABCB5, ABCG5, ABI1, ACHE, ACOX2, ADAM29, ADAM7, ADAMTS2, ADAMTS7, ADCY4, ADGRB2, ADGRE2, ADGRE5, ADH1A, ADH1B, ADH1C, ADH4, ADTRP, AGBL3, AGPAT5, AIFM1, ALKAL2, ALPK1, AMBP, ANGEL1,
ANK2, ANKHD1, ANKHD1-EIF4EBP3, ANKRD45, ANKRD54, ANKRD55, ANO4, ANO5, AP3B2, APC, ARHGAP6, ARID3A, ARL13B, ARL5B, ARMC10, ARMC3, ASIC5, ASIP, ASPA, ASPHD2, ATP5F1E, ATP5F1EP2, ATP6V1B1, B3GALT4, BAALC,
BAG2, BBS1, BCL7C, BEST2, BHLHA15, BHLHE40, BID, BIK, BMPER, BMPR2, BOLL, BPI, BRCA2, BRIP1, BRPF3, BTBD8, BTN1A1, BYSL, C1QL3, C3AR1, CA7, CABLES1, CACNB2, CADPS2, CAMK1D,
CATSPER1, CAV2, CCDC110, CCDC179, CCDC54, CCDC74A, CCDC74B, CCL18, CCL28, CCL3, CCL3L1, CCL3L3, CCN6, CCNY, CD200R1, CD200R1L, CD27, CD274, CD37, CD68, CDC42EP5, CDC42SE1, CDC50B, CDCA7L, CDH12,
CDH19, CDH6, CDH8, CDK13, CEACAM1, CEACAM19, CEACAM21, CEACAM5, CEACAM6, CEACAM7, CELA2A, CELA2B, CELF4, CEP290, CFAP20DC, CFAP276, CFAP90, CFTR, CHAC2, CHDH, CKLF, CKS1B, CLCN2, CLDN22, CLDN24,
CLEC9A, CMTM3, CNGB1, CNKSR2, CNNM1, CNPY3, CNTN6, COL8A2, COMP, COPS8, CPEB2, CPM, CPNE4, CRACR2B, CRIPT, CSMD1, CSMD3, CSTF3, CTBS, CYBRD1, CYP2A13, CYP2A6, CYP2A7, CYP4A11, CYP4A22,
CYP4X1, CYSTM1, DBF4, DCAF12L1, DCAF12L2, DCHS2, DCLRE1C, DCST2, DDB2, DDI1, DGAT1, DKK2, DLGAP1, DMAC2L, DNAH10, DNASE1L2, DNLZ, DOK6, DOLK, DRAM2, DRD1, DSEL, DTHD1, DTYMK, DUOXA2,
DUSP28, DYNLT2, EDIL3, EIF2AK3, ELMO1, EPB41L5, EPHA5, EPN3, EPYC, ERC1, ERI2, ERMAP, EVA1C, EVI5, FABP9, FAM50B, FAM8A1, FAM90A1, FAM90A10, FAM90A12, FAM90A13, FAM90A14, FAM90A15, FAM90A16, FAM90A17,
FAM90A18, FAM90A19, FAM90A20, FAM90A22, FAM90A23, FAM90A24, FAM90A26, FAM90A27P, FAM90A2P, FAM90A5, FAM90A7, FAM90A8, FAM90A9, FBXO25, FBXW10, FBXW10B, FDXR, FER, FERD3L, FEZF1, FGF12, FGF13, FGF22, FGF7, FGFR1OP2,
FIP1L1, FOXE1, FOXQ1, FPR2, FPR3, FRMPD1, FSHR, FSIP2, FST, FTH1P19, FTHL17, GABRA3, GALNTL6, GAN, GARNL3, GASK1B, GC, GCC2, GCM2, GLIS3, GLRA1, GMPPA, GNG2, GPR162, GPR88,
GRHL2, GRHL3, GRID2IP, GRIN2B, GTF2A1L, GUCY1A1, GUCY2D, GULP1, GXYLT1, HABP4, HDAC9, HEATR9, HEMK1, HEPACAM2, HHIP, HMG20A, HOXA3, HSBP1L1, HSD11B2, HSD17B11, HYDIN, ICE2, IFI35, IFIT3, IFRD1,
IGBP1, IGBP1C, IGF1, IGFL2, IGFL3, IGFL4, IGSF1, IGSF10, IL17D, IL1RAPL2, IL23A, IMMP1L, INPP5F, INTU, ISOC1, ITGB8, KBTBD4, KCNC1, KCNG2, KCNH8, KCNMB2, KCNMB3, KCNV1, KCNV2, KHK,
KIAA0408, KIF12, KIF26B, KITLG, KLF6, KLHL1, KLHL14, KREMEN2, KRT23, KRT40, KRTAP5-10, KRTAP5-2, KRTAP5-7, LACC1, LDAF1, LDB2, LGI4, LGR5, LHCGR, LHFPL2, LMO3, LNPEP, LRRC1, LRRC10, LRRC14,
LRRC17, LRRK2, LYRM1, MACC1, MAGEC2, MAGEE2, MAGI2, MAP4K5, MAPK10, MAPK4, MAPK8IP1, MASP1, MAST2, MDGA2, MEIS3, MEIS3P1, MEIS3P2, MEP1B, MIEF1, MINDY2, MINDY3, MNS1, MOSPD1, MPP1, MPP7,
MRGPRX2, MRGPRX3, MRGPRX4, MRPS27, MSANTD2, MTMR1, MTNR1B, MTREX, MTRF1, MYCBP, MYH4, MYH8, NAGK, NAPEPLD, NDST3, NEDD1, NEGR1, NEK5, NEK8, NELL1, NIPAL1, NOD2, NPR3, NRDE2, NRG1,
NTAN1, NUDT8, NUP50, OMG, OPHN1, OPLAH, OPN5, OR10A2, OR10A5, OR2A1, OR2A42, OR52D1, OR52E4, OR52I1, OR52I2, OR52N4, OR56A3, OR56B1, OR56B4, OR5K1, OR5K2, OR8B2, OR8B3, OR8B4, OR8B8,
OR8D1, OR8D2, OR8K3, PAH, PANK1, PARD3B, PARN, PCBD1, PCDHA2, PCDHA3, PCDHA4, PCSK5, PCTP, PCYOX1L, PCYT2, PDE6D, PDE8B, PDGFC, PGPEP1L, PGRMC2, PHF5A, PI15, PIEZO2, PKIA, PKP2,
PLA2G10, PLA2G12B, PLA2G6, PLCB1, PLCH2, PLEKHG1, PLLP, PLPP6, PLPPR3, PLPPR4, PMP2, POC1B, POLR1B, POLR2F, POSTN, POU3F1, POU6F2, PPAT, PPFIA3, PPHLN1, PPP1R10, PRB1, PRB2, PRB3, PRB4,
PRH1, PRH2, PRICKLE1, PROCR, PRSS48, PSG1, PSG3, PSG4, PSG6, PSG7, PSG8, PSG9, PSMD1, PTAFR, PTCHD4, PTGDR, PTGER2, PTGER3, PTH, PTPRD, RAB22A, RAB23, RAB40A, RAB40AL, RAB40B,
RABL2A, RABL2B, RANBP6, RAP2C, RB1, RBFOX1, RBIS, RCAN2, RCHY1, RD3L, RDH14, REEP1, REEP5, REST, RFX6, RGS1, RGS18, RGS21, RGS7BP, RHBDD1, RHBDL2, RHCE, RHD, RIPK2, RNF10,
RNF212B, RNF215, RORB, RPE, RPEL1, RPF1, RPL5, RPS6KA5, RSPH14, RSPO3, RTP4, RUNDC3B, S100G, SANBR, SASS6, SATB1, SBF2, SCN2B, SCT, SDR42E2, SEC24D, SELENOM, SEPTIN5, SERPINI1, SFTPB,
SGIP1, SGMS1, SHISAL1, SHROOM3, SHTN1, SIRT3, SIRT4, SIRT5, SKAP1, SLC13A5, SLC14A2, SLC16A14, SLC17A8, SLC1A1, SLC23A2, SLC24A3, SLC25A15, SLC30A5, SLC35F2, SLC35G2, SLC38A9, SLC4A5, SLC5A1, SLC5A4, SLC6A14,
SLC6A9, SLC7A4, SLCO1A2, SLFN14, SLITRK5, SLITRK6, SMARCA2, SMIM3, SNAI3, SNX10, SOS2, SP140, SP140L, SP8, SPAG16, SPATA6L, SPATA7, SPATC1, SRD5A3, SSC5D, STEAP2, STEEP1, STKLD1, STMP1, STX19,
SUGCT, SUMF1, SUPT3H, SUV39H1, TAB3, TACR2, TACR3, TAF9, TAS1R1, TCHH, TDG, TDO2, TEKT4, TFB1M, TFPT, TFR2, THAP11, THRSP, THSD1, THUMPD1, TIGIT, TLCD4, TMC3, TMEM100, TMEM167B,
TMEM168, TMEM176A, TMEM213, TMEM255A, TMEM92, TMLHE, TMPRSS11A, TMTC3, TNFSF4, TOM1, TOPORS, TRAPPC3L, TRIM36, TRIM6, TRIM61, TRPC4, TRPM8, TSBP1, TSGA13, TSPAN8, TXNDC11, TYW2, UCKL1, USP17L1, USP17L10,
USP17L11, USP17L12, USP17L13, USP17L15, USP17L17, USP17L18, USP17L19, USP17L2, USP17L20, USP17L21, USP17L22, USP17L24, USP17L25, USP17L26, USP17L27, USP17L28, USP17L29, USP17L3, USP17L30, USP17L4, USP17L5, USP17L6P, USP17L7, USP17L8, UTS2,
VAX1, VCAM1, VGLL3, VLDLR, VMA22, VPS50, VWA3B, VWC2L, WBP2NL, WDR3, WDSUB1, WNT3, WRAP53, WSB2, WWOX, XKR8, YIPF6, ZBED5, ZC2HC1A, ZC3H12A, ZCCHC14, ZDHHC14, ZDHHC15, ZDHHC17, ZDHHC7,
ZFP69, ZFPM2, ZKSCAN3, ZKSCAN4, ZKSCAN5, ZKSCAN7, ZMAT3, ZNF117, ZNF354B, ZNF366, ZNF410, ZNF45, ZNF451, ZNF474, ZNF490, ZNF595, ZNF597, ZNF708, ZNF716, ZNF718, ZNF726, ZNF728, ZNF732, ZNF784, ZNF804A,
ZNF852, ZNF880, ZNF90
